# RNA polymerase III core binding

Organism: Gallus gallus
Source: Gene Ontology annotations
Aspect: molecular function
Evidence codes: IBA biological aspect of ancestor

Binding to an RNA polymerase III core enzyme, a multisubunit eukaryotic nuclear RNA polymerase typically composed of seventeen subunits.

Genes annotated directly (1):
- MAF1 (MAF1 homolog, negative regulator of RNA polymerase III): enables, IBA

Identifier: GO:0000994
Parent terms: is a RNA polymerase core enzyme binding
